Organism: Mus musculus
Source: miEAA, NPInter mature

microRNAs (10):
mmu-miR-141-3p, mmu-miR-182-5p, mmu-miR-1931, mmu-miR-302b-3p, mmu-miR-302c-3p, mmu-miR-31-3p, mmu-miR-466l-3p, mmu-miR-694, mmu-miR-875-3p, mmu-miR-96-5p

microRNA set: Kif2a
